Male infertility with azoospermia or oligozoospermia due to single gene mutation ORPHA:399805
Homo sapiens, Enrichr library Orphanet Augmented 2021

Set type: genes associated with a disease
Resource: http://www.orphadata.org/

Genes (115):
- ACBD7 (acyl-CoA binding domain containing 7)
- ACTR3B (actin related protein 3B)
- AFG2A (AAA ATPase AFG2A)
- ANAPC1 (anaphase promoting complex subunit 1)
- ANKRD18DP (ankyrin repeat domain 18D, pseudogene)
- ANKRD20A3P (ankyrin repeat domain 20 family member A3, pseudogene)
- ARHGAP11B (Rho GTPase activating protein 11B)
- ATAD2 (ATPase family AAA domain containing 2)
- ATAD5 (ATPase family AAA domain containing 5)
- AUNIP (aurora kinase A and ninein interacting protein)
- BLM (BLM RecQ like helicase)
- BRCA1 (BRCA1 DNA repair associated)
- BRCA2 (BRCA2 DNA repair associated)
- BRIP1 (BRCA1 interacting DNA helicase 1)
- CASP8AP2 (caspase 8 associated protein 2)
- CCDC138 (coiled-coil domain containing 138)
- CCDC144CP (coiled-coil domain containing 144C, pseudogene)
- CCDC150 (coiled-coil domain containing 150)
- CCDC169 (coiled-coil domain containing 169)
- CCDC18 (coiled-coil domain containing 18)
- CEP152 (centrosomal protein 152)
- CEP295 (centrosomal protein 295)
- CEP43 (centrosomal protein 43)
- CEP57L1 (centrosomal protein 57 like 1)
- CEP76 (centrosomal protein 76)
- CEP83 (centrosomal protein 83)
- CFTR (CF transmembrane conductance regulator)
- CHAF1B (chromatin assembly factor 1 subunit B)
- CHML (CHM like Rab escort protein)
- CMSS1 (cms1 ribosomal small subunit homolog)
- CPAP (centrosome assembly and centriole elongation protein)
- CTCFL (CCCTC-binding factor like)
- DDX10 (DEAD-box helicase 10)
- DEPDC4 (DEP domain containing 4)
- DNA2 (DNA replication helicase/nuclease 2)
- DNAH14 (dynein axonemal heavy chain 14)
- DNAJC2 (DnaJ heat shock protein family (Hsp40) member C2)
- ESCO2 (establishment of sister chromatid cohesion N-acetyltransferase 2)
- FANCB (FA complementation group B)
- FANCD2 (FA complementation group D2)
- FANCM (FA complementation group M)
- FIRRM (FIGNL1 interacting regulator of recombination and mitosis)
- FLVCR1 (FLVCR choline and heme transporter 1)
- G2E3 (G2/M-phase specific E3 ubiquitin protein ligase)
- GMPS (guanosine monophosphate synthase)
- GPR63 (G protein-coupled receptor 63)
- GSTCD (glutathione S-transferase C-terminal domain containing)
- HAUS6 (HAUS augmin like complex subunit 6)
- HELLS (helicase, lymphoid specific)
- KIF14 (kinesin family member 14)
- KIF20B (kinesin family member 20B)
- KLHL10 (kelch like family member 10)
- KNTC1 (kinetochore associated 1)
- L2HGDH (L-2-hydroxyglutarate dehydrogenase)
- MCM8 (minichromosome maintenance 8 homologous recombination repair factor)
- MEIOB (meiosis specific with OB-fold)
- MEIOC (meiosis specific with coiled-coil domain)
- MGA (MAX dimerization protein MGA)
- MMS22L (MMS22 like, DNA repair protein)
- MPHOSPH9 (M-phase phosphoprotein 9)
- MRE11 (MRE11 double strand break repair nuclease)
- MSH6 (mutS homolog 6)
- MTBP (MDM2 binding protein)
- MTPAP (mitochondrial poly(A) polymerase)
- NAA25 (N-alpha-acetyltransferase 25, NatB auxiliary subunit)
- NANOS1 (nanos C2HC-type zinc finger 1)
- NR5A1 (nuclear receptor subfamily 5 group A member 1)
- NUP155 (nucleoporin 155)
- ORC6 (origin recognition complex subunit 6)
- PAXIP1 (PAX interacting protein 1)
- POLQ (DNA polymerase theta)
- POTEC (POTE ankyrin domain family member C)
- POU2F1 (POU class 2 homeobox 1)
- PPAT (phosphoribosyl pyrophosphate amidotransferase)
- PUS7L (pseudouridine synthase 7 like)
- RAD51C (RAD51 paralog C)
- RBM28 (RNA binding motif protein 28)
- RIF1 (replication timing regulatory factor 1)
- RNFT2 (ring finger protein, transmembrane 2)
- SASS6 (SAS-6 centriolar assembly protein)
- SBNO1 (strawberry notch homolog 1)
- SCAI (suppressor of cancer cell invasion)
- SHPRH (SNF2 histone linker PHD RING helicase)
- SLC30A3 (solute carrier family 30 member 3)
- SLF1 (SMC5/6 complex localization factor 1)
- SOHLH1 (spermatogenesis and oogenesis specific basic helix-loop-helix 1)
- SPC25 (SPC25 component of NDC80 kinetochore complex)
- STIL (STIL centriolar assembly protein)
- STRBP (spermatid perinuclear RNA binding protein)
- SUV39H2 (SUV39H2 histone lysine methyltransferase)
- SUZ12P1 (SUZ12 pseudogene 1)
- SYCE1 (synaptonemal complex central element protein 1)
- SYCP3 (synaptonemal complex protein 3)
- TAF4B (TATA-box binding protein associated factor 4b)
- TBC1D31 (TBC1 domain family member 31)
- TDRD9 (tudor domain containing 9)
- TEX11 (testis expressed 11)
- TEX14 (testis expressed 14, intercellular bridge forming factor)
- TEX15 (testis expressed 15, meiosis and synapsis associated)
- TSEN2 (tRNA splicing endonuclease subunit 2)
- TTF2 (transcription termination factor 2)
- UBE3D (ubiquitin protein ligase E3D)
- USP37 (ubiquitin specific peptidase 37)
- WDR12 (WD repeat domain 12)
- XRCC2 (X-ray repair cross complementing 2)
- ZGRF1 (zinc finger GRF-type containing 1)
- ZMYND15 (zinc finger MYND-type containing 15)
- ZNF121 (zinc finger protein 121)
- ZNF273 (zinc finger protein 273)
- ZNF519 (zinc finger protein 519)
- ZNF695 (zinc finger protein 695)
- ZNF714 (zinc finger protein 714)
- ZNF850 (zinc finger protein 850)
- ZRANB3 (zinc finger RANBP2-type containing 3)
- ZYG11A (zyg-11 family member A, cell cycle regulator)
